autophagy: decreased rate
Saccharomyces cerevisiae S288C, Saccharomyces Genome Database phenotype annotations

The delivery and degradation of autophagy markers to the vacuole via the autophagic pathway.

Genes whose perturbation gives this phenotype (1):
- TRS85 (Trs85p): null, classical genetics, nitrogen starvation + PMSF, cleavage of GFP-Atg8p in the vacuole is reduced, as is the autophagic transport of Pho8delta60 to th PMID:16079147
